# triple-negative breast cancer

Organism: Rattus norvegicus
Source: Rat Genome Database disease ontology annotations
Evidence codes: ISO sequence orthology; ISS sequence or structural similarity

A breast cancer that is characterized by the absence of estrogen, progresterone and HER2 (EBBR2) receptors.

Genes annotated directly (9):
- Antxr1 (ANTXR cell adhesion molecule 1): ISO PMID:21965755
- Barhl1 (BarH-like homeobox 1): ISO PMID:28956815
- Brca1 (BRCA1, DNA repair associated): ISO from ClinVar PMID:25741868
- Chek2 (checkpoint kinase 2): ISO from ClinVar PMID:26328243
- Frmd3 (FERM domain containing 3): ISS from MouseDO
- Kdm6a (lysine demethylase 6A): ISO PMID:32923150
- Pdcd1 (programmed cell death 1): treatment, ISO PMID:32194569
- Slc2a9 (solute carrier family 2 member 9): ISO from ClinVar PMID:25741868
- Tp73 (tumor protein p73): ISO PMID:17446929

Genes annotated directly: ISO from ClinVar (4):
Ca9 Cdc20b Loxl2 Mre11

Identifier: DOID:0060081
Synonyms: HR-/HER2- breast cancer; HR-negative/HER2-negative breast cancer; human epidermal growth factor receptor 2 negative/hormone receptor negative breast cancer; TNBC; triple-negative breast cancer (TNBC / HR-/HER2-); triple-receptor negative breast cancer
Parent terms: is a HER2 negative breast cancer; is a hormone receptor-negative breast cancer
